Cell type: Macrophage, Pancreas, Pancreatic Ductal Adenocarcinoma
Species: Mus musculus
Database: CellMarker 2.0
Cell Ontology: CL:0000235
Papers: High-dimensional single-cell analysis delineates radiofrequency ablation induced immune microenvironmental remodeling in pancreatic cancer. Cell death & disease 2020 (PMID 32719347)
Tissue: Pancreas
Condition: Pancreatic Ductal Adenocarcinoma

Marker genes (1):
- Mertk (MER proto-oncogene tyrosine kinase): experiment (PMID 32719347)
